Gene list: TG(18:3(6Z,9Z,12Z)/22:5(4Z,7Z,10Z,13Z,16Z)/18:4(6Z,9Z,12Z,15Z))
Species: Homo sapiens
Database: Harmonizome dataset HMDB Metabolites of Enzymes
Link: http://www.hmdb.ca/metabolites/HMDB53161
Set type: metabolite
Association: protein-metabolite associations by manual literature curation
Measurement: association by literature curation

Genes (34):
- MOGAT2 (monoacylglycerol O-acyltransferase 2)
- PLB1 (phospholipase B1)
- APOA4 (apolipoprotein A4)
- MOGAT1 (monoacylglycerol O-acyltransferase 1)
- APOA1 (apolipoprotein A1)
- MGLL (monoglyceride lipase)
- P4HB (prolyl 4-hydroxylase subunit beta)
- CETP (cholesteryl ester transfer protein)
- LIPF (lipase F, gastric type)
- CPT1B (carnitine palmitoyltransferase 1B)
- DGAT1 (diacylglycerol O-acyltransferase 1)
- PNPLA4 (patatin like domain 4, phospholipase and triacylglycerol lipase)
- LIPG (lipase G, endothelial type)
- APOE (apolipoprotein E)
- CD36 (CD36 molecule (CD36 blood group))
- MTTP (microsomal triglyceride transfer protein)
- PNLIPRP2 (pancreatic lipase related protein 2 (gene/pseudogene))
- CPT2 (carnitine palmitoyltransferase 2)
- CES1 (carboxylesterase 1)
- LIPE (lipase E, hormone sensitive type)
- CPT1A (carnitine palmitoyltransferase 1A)
- APOA5 (apolipoprotein A5)
- CEL (carboxyl ester lipase)
- APOB (apolipoprotein B)
- APOC3 (apolipoprotein C3)
- PNLIP (pancreatic lipase)
- SLC27A1 (solute carrier family 27 member 1)
- MOGAT3 (monoacylglycerol O-acyltransferase 3)
- PNPLA3 (patatin like domain 3, 1-acylglycerol-3-phosphate O-acyltransferase)
- PNLIPRP1 (pancreatic lipase related protein 1)
- LIPA (lipase A, lysosomal acid type)
- LIPC (lipase C, hepatic type)
- DGAT2 (diacylglycerol O-acyltransferase 2)
- LPL (lipoprotein lipase)
